# ATRAID

Organism: Homo sapiens
Source: miEAA, miRTarBase mature

microRNAs (8):
- hsa-miR-1295b-3p
- hsa-miR-6832-5p
- hsa-miR-4795-3p
- hsa-miR-548az-5p
- hsa-miR-328-3p
- hsa-miR-196a-3p
- hsa-miR-3148
- hsa-miR-548t-5p
